Organism: Homo sapiens
Source: Harmonizome dataset GO Biological Process Annotations 2023
Set type: biological process
Association: gene-biological process associations from curated gene annotations
Measurement: association by literature curation

Genes (30):
- ANK2 (ankyrin 2)
- ATP1A1 (ATPase Na+/K+ transporting subunit alpha 1)
- ATP1A2 (ATPase Na+/K+ transporting subunit alpha 2)
- ATP1B1 (ATPase Na+/K+ transporting subunit beta 1)
- CACNA1C (calcium voltage-gated channel subunit alpha1 C)
- CACNA1D (calcium voltage-gated channel subunit alpha1 D)
- CACNA1G (calcium voltage-gated channel subunit alpha1 G)
- CACNA2D1 (calcium voltage-gated channel auxiliary subunit alpha2delta 1)
- DMD (dystrophin)
- FGF12 (fibroblast growth factor 12)
- HCN2 (hyperpolarization activated cyclic nucleotide gated potassium and sodium channel 2)
- HCN4 (hyperpolarization activated cyclic nucleotide gated potassium channel 4)
- KCND3 (potassium voltage-gated channel subfamily D member 3)
- KCNE1 (potassium voltage-gated channel subfamily E regulatory subunit 1)
- KCNE2 (potassium voltage-gated channel subfamily E regulatory subunit 2)
- KCNH2 (potassium voltage-gated channel subfamily H member 2)
- KCNIP2 (potassium voltage-gated channel interacting protein 2)
- KCNJ2 (potassium inwardly rectifying channel subfamily J member 2)
- KCNQ1 (potassium voltage-gated channel subfamily Q member 1)
- PKP2 (plakophilin 2)
- SCN10A (sodium voltage-gated channel alpha subunit 10)
- SCN1A (sodium voltage-gated channel alpha subunit 1)
- SCN1B (sodium voltage-gated channel beta subunit 1)
- SCN2B (sodium voltage-gated channel beta subunit 2)
- SCN3B (sodium voltage-gated channel beta subunit 3)
- SCN4B (sodium voltage-gated channel beta subunit 4)
- SCN5A (sodium voltage-gated channel alpha subunit 5)
- SLC4A3 (solute carrier family 4 member 3)
- SLC8A1 (solute carrier family 8 member A1)
- YWHAE (tyrosine 3-monooxygenase/tryptophan 5-monooxygenase activation protein epsilon)

Gene list: cardiac muscle cell action potential
An action potential that occurs in a cardiac muscle cell. (Gene Ontology, GO_0086001)
Link: http://amigo.geneontology.org/amigo/term/GO_0086001
